Organism: Homo sapiens
Source: TFLink, small- and large-scale evidence (part 3 of 4)

Targets, continued:
MRPL47, MRPL48, MRPL49, MRPL50, MRPL51, MRPL52, MRPL53, MRPL54, MRPL55, MRPL57, MRPL58, MRPL9, MRPS10, MRPS11, MRPS12, MRPS14, MRPS15, MRPS16, MRPS17, MRPS18A, MRPS18B, MRPS18C, MRPS2, MRPS21, MRPS23,
MRPS24, MRPS25, MRPS26, MRPS27, MRPS28, MRPS30, MRPS31, MRPS33, MRPS34, MRPS35, MRPS7, MRPS9, MRRF, MRS2, MRTFA, MRTFB, MRTO4, MS4A14, MS4A15, MS4A18, MS4A2, MS4A3, MS4A5, MS4A6A, MS4A6E,
MS4A7, MS4A8, MSANTD2, MSANTD3, MSANTD4, MSC, MSH2, MSH3, MSH5, MSI1, MSI2, MSL1, MSL2, MSL3, MSLN, MSMO1, MSMP, MSRA, MSRB1, MSRB2, MSRB3, MSS51, MST1, MST1R, MSTN,
MSTO1, MSX1, MSX2, MT-ATP6, MT-ATP8, MT-CO1, MT-CO2, MT-CO3, MT-CYB, MT-ND1, MT-ND2, MT-ND3, MT-ND4, MT-ND4L, MT-ND5, MT-ND6, MT1A, MT1E, MT1F, MT1X, MT2A, MTA1, MTA2, MTA3, MTAP,
MTARC1, MTARC2, MTBP, MTCH1, MTCH2, MTCL1, MTCL2, MTCL3, MTDH, MTERF1, MTERF2, MTERF3, MTERF4, MTF1, MTF2, MTFMT, MTFP1, MTFR1, MTFR1L, MTFR2, MTG1, MTG2, MTHFD1, MTHFD1L, MTHFD2,
MTHFD2L, MTHFR, MTHFS, MTHFSD, MTIF2, MTIF3, MTLN, MTM1, MTMR10, MTMR11, MTMR12, MTMR14, MTMR2, MTMR3, MTMR4, MTMR8, MTMR9, MTNAP1, MTNR1A, MTO1, MTOR, MTPN, MTR, MTRES1, MTREX,
MTRF1, MTRF1L, MTRFR, MTRNR2L1, MTRNR2L8, MTRR, MTSS1, MTSS2, MTTP, MTURN, MTUS1, MTUS2, MTX1, MTX2, MTX3, MUC1, MUC13, MUC15, MUC17, MUC19, MUC2, MUC21, MUC3A, MUC4, MUC6,
MUCL1, MUL1, MUS81, MUTYH, MVB12A, MVB12B, MVD, MVK, MX1, MX2, MXD1, MXD3, MXD4, MXI1, MXRA7, MYADM, MYB, MYBBP1A, MYBL1, MYBL2, MYBPC1, MYBPC2, MYBPH, MYC, MYCBP,
MYCBP2, MYCBPAP, MYCL, MYD88, MYDGF, MYEF2, MYEOV, MYG1, MYH10, MYH14, MYH7B, MYH9, MYL11, MYL12A, MYL12B, MYL5, MYL6, MYL6B, MYL7, MYL9, MYLIP, MYLK4, MYNN, MYO10, MYO15B,
MYO18A, MYO18B, MYO19, MYO1A, MYO1B, MYO1C, MYO1D, MYO1E, MYO1F, MYO1G, MYO3B, MYO5A, MYO5B, MYO5C, MYO6, MYO7A, MYO9B, MYOF, MYOM2, MYOM3, MYORG, MYOT, MYPN, MYPOP, MYRF,
MYRFL, MYRIP, MYSM1, MYT1, MYZAP, MZB1, MZF1, MZT1, MZT2A, MZT2B, N4BP1, N4BP2, N4BP2L1, N4BP2L2, N4BP3, NAA10, NAA11, NAA15, NAA16, NAA20, NAA25, NAA30, NAA35, NAA38, NAA40,
NAA50, NAA60, NAA80, NAAA, NAALADL2, NAB1, NAB2, NABP1, NABP2, NACA, NACC1, NACC2, NADK, NADK2, NADSYN1, NAE1, NAF1, NAGA, NAGK, NAGLU, NAGPA, NAGS, NAIF1, NALF1, NALF2,
NAMPT, NANOG, NANOS1, NANOS3, NANP, NANS, NAP1L1, NAP1L4, NAP1L5, NAPA, NAPB, NAPEPLD, NAPG, NAPRT, NARF, NARS1, NARS2, NASP, NAT1, NAT10, NAT14, NAT9, NATD1, NAV1, NAV2,
NAV3, NAXD, NAXE, NBAS, NBDY, NBEA, NBEAL1, NBEAL2, NBL1, NBN, NBPF1, NBPF11, NBPF12, NBPF3, NBR1, NCALD, NCAM1, NCAPD2, NCAPD3, NCAPG, NCAPG2, NCAPH, NCAPH2, NCBP1, NCBP2,
NCBP2AS2, NCBP2L, NCBP3, NCDN, NCEH1, NCK1, NCK2, NCKAP1, NCKAP1L, NCKAP5, NCKAP5L, NCLN, NCMAP, NCOA1, NCOA2, NCOA3, NCOA4, NCOA5, NCOA6, NCOA7, NCOR1, NCOR2, NCR3LG1, NCS1, NCSTN,
NDC1, NDC80, NDE1, NDEL1, NDFIP1, NDFIP2, NDNF, NDOR1, NDRG1, NDRG2, NDRG3, NDRG4, NDST1, NDST2, NDST3, NDST4, NDUFA10, NDUFA11, NDUFA12, NDUFA13, NDUFA2, NDUFA3, NDUFA5, NDUFA6, NDUFA7,
NDUFA8, NDUFA9, NDUFAB1, NDUFAF1, NDUFAF2, NDUFAF3, NDUFAF4, NDUFAF5, NDUFAF6, NDUFAF7, NDUFAF8, NDUFB1, NDUFB10, NDUFB11, NDUFB2, NDUFB3, NDUFB4, NDUFB5, NDUFB6, NDUFB7, NDUFB8, NDUFB9, NDUFC1, NDUFC2, NDUFC2-KCTD14,
NDUFS1, NDUFS2, NDUFS3, NDUFS4, NDUFS5, NDUFS6, NDUFS7, NDUFS8, NDUFV1, NDUFV2, NDUFV3, NEB, NEBL, NECAB2, NECAB3, NECAP2, NECTIN1, NECTIN2, NECTIN3, NECTIN4, NEDD1, NEDD4, NEDD4L, NEDD8, NEDD8-MDP1,
NEDD9, NEFH, NEGR1, NEIL1, NEIL3, NEK1, NEK10, NEK11, NEK2, NEK4, NEK6, NEK7, NEK8, NEK9, NELFA, NELFB, NELFCD, NELFE, NELL1, NEMF, NEMP1, NEMP2, NENF, NEO1, NES,
NET1, NETO2, NEU1, NEU3, NEURL1, NEURL1B, NEURL2, NEURL3, NEURL4, NEUROD1, NEUROD4, NEUROD6, NEUROG1, NEUROG2, NEUROG3, NF1, NF2, NFATC1, NFATC2, NFATC2IP, NFATC4, NFE2, NFE2L1, NFE2L2, NFE2L3,
NFIA, NFIB, NFIL3, NFIX, NFKB1, NFKB2, NFKBIA, NFKBIB, NFKBID, NFKBIL1, NFKBIZ, NFRKB, NFS1, NFU1, NFX1, NFXL1, NFYA, NFYB, NFYC, NGDN, NGEF, NGFR, NGLY1, NGRN, NHEJ1,
NHERF1, NHERF2, NHLH2, NHLRC1, NHLRC2, NHLRC3, NHLRC4, NHP2, NHS, NHSL1, NHSL3, NIBAN1, NIBAN2, NICN1, NICOL1, NID1, NIF3L1, NIFK, NIN, NINJ1, NINJ2, NINL, NIP7, NIPA2, NIPAL1,
NIPAL2, NIPAL3, NIPBL, NIPSNAP1, NIPSNAP2, NIPSNAP3A, NISCH, NIT1, NIT2, NKAIN1, NKAIN2, NKAIN3, NKAIN4, NKAP, NKAPD1, NKD1, NKD2, NKIRAS1, NKIRAS2, NKPD1, NKRF, NKTR, NKX2-1, NKX2-2, NKX2-4,
NKX3-1, NKX3-2, NKX6-1, NKX6-2, NLE1, NLGN1, NLGN2, NLK, NLN, NLRC3, NLRC5, NLRP10, NLRP12, NLRX1, NMB, NMD3, NME1, NME2, NME3, NME5, NME6, NME7, NME9, NMNAT1, NMRAL1,
NMRK1, NMT1, NMT2, NMUR1, NNMT, NNT, NOA1, NOB1, NOBOX, NOC2L, NOC3L, NOC4L, NOCT, NOD1, NOD2, NODAL, NOG, NOL10, NOL11, NOL12, NOL4, NOL4L, NOL6, NOL7, NOL8,
NOL9, NOLC1, NOM1, NOP10, NOP14, NOP16, NOP2, NOP53, NOP56, NOP58, NOP9, NOPCHAP1, NOS1AP, NOS3, NOSIP, NOSTRIN, NOTCH1, NOTUM, NOX4, NOXA1, NOXO1, NPAS2, NPAS3, NPAT, NPB,
NPC1, NPC2, NPDC1, NPFF, NPHP1, NPHP4, NPHS1, NPIPB2, NPL, NPLOC4, NPM1, NPM3, NPPC, NPR1, NPRL2, NPTN, NPTX1, NPTXR, NPW, NPY1R, NPY2R, NQO1, NQO2, NR0B2, NR1D1,
NR1D2, NR1H2, NR1I2, NR2C1, NR2C2, NR2C2AP, NR2F1, NR2F2, NR2F6, NR3C1, NR3C2, NR4A1, NR4A2, NR4A3, NR5A2, NR6A1, NRARP, NRAS, NRBF2, NRBP1, NRBP2, NRCAM, NRDC, NRDE2, NREP,
NRF1, NRG1, NRG2, NRG4, NRGN, NRK, NRL, NRM, NRN1, NRN1L, NRP1, NRP2, NRTN, NRXN1, NRXN2, NRXN3, NSA2, NSD1, NSD2, NSD3, NSDHL, NSFL1C, NSG2, NSL1, NSMAF,
NSMCE1, NSMCE2, NSMCE3, NSMCE4A, NSMF, NSRP1, NSUN2, NSUN3, NSUN4, NSUN5, NSUN6, NSUN7, NT5C, NT5C1B, NT5C2, NT5C3A, NT5C3B, NT5DC1, NT5DC2, NT5DC3, NT5E, NT5M, NTAN1, NTAQ1, NTF4,
NTHL1, NTM, NTMT1, NTMT2, NTN1, NTN3, NTN4, NTNG2, NTPCR, NTRK1, NTRK2, NTRK3, NTSR1, NTSR2, NUAK1, NUAK2, NUB1, NUBP1, NUBP2, NUBPL, NUCB1, NUCB2, NUCKS1, NUCLEOLIN, NUDC,
NUDCD1, NUDCD2, NUDCD3, NUDT1, NUDT14, NUDT15, NUDT16, NUDT16L1, NUDT17, NUDT18, NUDT19, NUDT2, NUDT3, NUDT4, NUDT4B, NUDT5, NUDT6, NUDT7, NUDT8, NUDT9, NUF2, NUFIP1, NUFIP2, NUMA1, NUMB,
NUMBL, NUP107, NUP133, NUP153, NUP155, NUP160, NUP188, NUP205, NUP210, NUP214, NUP35, NUP37, NUP42, NUP43, NUP50, NUP54, NUP58, NUP62, NUP62CL, NUP85, NUP88, NUP93, NUP98, NUPR1, NUS1,
NUSAP1, NUTF2, NUTM1, NVL, NWD1, NXF1, NXN, NXNL2, NXPE2, NXPE3, NXPH4, NXT1, NYAP1, OAF, OARD1, OAS1, OAS3, OAT, OAZ1, OAZ2, OAZ3, OBI1, OBSCN-AS1, OBSL1, OC90,
OCEL1, OCIAD1, OCIAD2, OCLN, ODAD1, ODAD2, ODAD3, ODAD4, ODAM, ODC1, ODF2L, ODR4, OFD1, OGA, OGDH, OGDHL, OGFOD1, OGFOD2, OGFOD3, OGFR, OGFRL1, OGG1, OGT, OIP5, OLA1,
OLFM2, OLFML2A, OLFML2B, OLFML3, OLIG2, OLIG3, OLR1, OMA1, ONECUT2, ONECUT3, OOEP, OOSP3, OPA1, OPA3, OPLAH, OPN1SW, OPN3, OPRL1, OPTN, OR10A4, OR10H1, OR13C2, OR13C3, OR13G1, OR13J1,
OR14A16, OR1J1, OR2AE1, OR2AG2, OR2T4, OR4D2, OR4D6, OR4D9, OR4F15, OR4K13, OR4K5, OR4X2, OR52K1, OR5B12, OR5B17, OR6C4, OR7A5, OR7G3, OR8D4, OR8I2, ORAI1, ORAI3, ORC1, ORC2, ORC3,
ORC4, ORC5, ORC6, ORMDL1, ORMDL2, ORMDL3, OS9, OSBP, OSBP2, OSBPL10, OSBPL11, OSBPL1A, OSBPL2, OSBPL3, OSBPL5, OSBPL6, OSBPL7, OSBPL8, OSBPL9, OSCAR, OSCP1, OSER1, OSGEP, OSGEPL1, OSGIN1,
OSGIN2, OSMR, OSR2, OST4, OSTC, OSTF1, OSTM1, OSTN, OTOA, OTOGL, OTOP2, OTOR, OTP, OTUB1, OTUB2, OTUD1, OTUD3, OTUD4, OTUD5, OTUD6B, OTUD7A, OTUD7B, OTULIN, OTULINL, OTX1,
OTX2, OVCA2, OVOL1, OVOL2, OXA1L, OXCT1, OXLD1, OXNAD1, OXR1, OXSM, OXSR1, OXTR, P2RX1, P2RX4, P2RY14, P2RY2, P2RY6, P2RY8, P3H1, P3H2, P3H3, P3H4, P4HA1, P4HA2, P4HB,
P4HTM, PA2G4, PAAF1, PAAT, PABIR1, PABIR2, PABPC1, PABPC1L, PABPC4, PABPC4L, PABPN1, PACC1, PACRG, PACRGL, PACS1, PACS2, PACSIN2, PACSIN3, PADI1, PADI2, PAF1, PAFAH1B1, PAFAH1B2, PAFAH1B3, PAFAH2,
PAG1, PAGR1, PAICS, PAIP2, PAIP2B, PAK1, PAK1IP1, PAK2, PAK4, PALB2, PALD1, PALLD, PALM2AKAP2, PALM3, PALMD, PALS1, PALS2, PAM, PAN2, PAN3, PANK1, PANK2, PANK3, PANO1, PANX1,
PANX2, PAOX, PAPOLA, PAPOLG, PAPPA, PAPSS1, PAPSS2, PAQR3, PAQR4, PAQR5, PAQR7, PAQR9, PARD3, PARD3B, PARD6A, PARD6B, PARG, PARK7, PARL, PARM1, PARN, PARP1, PARP10, PARP11, PARP12,
PARP14, PARP15, PARP16, PARP2, PARP3, PARP4, PARP6, PARP8, PARP9, PARPBP, PARS2, PARVA, PARVG, PASK, PATJ, PATL1, PATL2, PATZ1, PAWR, PAX5, PAX6, PAX8, PAXBP1, PAXIP1, PAXX,
PBDC1, PBK, PBLD, PBRM1, PBX1, PBX2, PBX3, PBX4, PBXIP1, PC, PCBD2, PCBP1, PCBP2, PCBP3, PCBP4, PCCA, PCCB, PCDH1, PCDH12, PCDH17, PCDH18, PCDH19, PCDH7, PCDH8, PCDH9,
PCDHA10, PCDHA8, PCDHAC2, PCDHB2, PCDHGB1, PCDHGC3, PCDHGC4, PCED1B, PCF11, PCGF1, PCGF2, PCGF3, PCGF5, PCGF6, PCID2, PCIF1, PCLAF, PCLO, PCM1, PCMTD1, PCMTD2, PCNA, PCNP, PCNT, PCNX1,
PCNX2, PCNX3, PCNX4, PCOLCE2, PCP4, PCSK1, PCSK4, PCSK5, PCSK7, PCSK9, PCTP, PCYOX1L, PCYT1A, PCYT2, PDAP1, PDCD10, PDCD11, PDCD2, PDCD2L, PDCD4, PDCD5, PDCD6, PDCD7, PDCL, PDCL3,
PDE10A, PDE11A, PDE12, PDE3B, PDE4A, PDE4B, PDE4D, PDE5A, PDE6A, PDE6D, PDE6G, PDE7A, PDE8A, PDE9A, PDF, PDGFA, PDGFB, PDGFC, PDGFRA, PDGFRB, PDHA1, PDHB, PDHX, PDIA2, PDIA3,
PDIA4, PDIA5, PDIA6, PDIK1L, PDILT, PDK1, PDK2, PDK3, PDK4, PDLIM1, PDLIM3, PDLIM4, PDLIM5, PDLIM7, PDP1, PDRG1, PDS5A, PDS5B, PDSS1, PDSS2, PDX1, PDXDC1, PDXK, PDXP, PDZD2,
PDZD7, PDZD8, PDZK1, PDZK1IP1, PEAK1, PEAR1, PEBP4, PECR, PEDS1, PEDS1-UBE2V1, PEF1, PEG10, PELI1, PELI3, PELP1, PEMT, PER1, PER2, PER3, PERP, PET100, PET117, PEX1, PEX10, PEX11A,
PEX11B, PEX12, PEX13, PEX14, PEX16, PEX2, PEX26, PEX3, PEX39, PEX5, PEX6, PEX7, PFAS, PFDN1, PFDN2, PFDN4, PFDN5, PFDN6, PFKFB1, PFKFB2, PFKFB3, PFKL, PFKM, PFN1, PFN3,
PFN4, PGAM1, PGAM2, PGAM5, PGAP1, PGAP2, PGAP3, PGAP4, PGAP6, PGBD1, PGBD2, PGBD3, PGBD4, PGC, PGCKA1, PGD, PGGT1B, PGK1, PGLS, PGM1, PGM2, PGM2L1, PGP, PGPEP1, PGRMC1,
PGRMC2, PGS1, PHACTR1, PHACTR2, PHACTR4, PHAF1, PHAX, PHB1, PHB2, PHC1, PHC2, PHC3, PHETA1, PHF1, PHF10, PHF12, PHF13, PHF14, PHF19, PHF2, PHF20, PHF20L1, PHF21A, PHF23, PHF3,
PHF5A, PHF6, PHF7, PHGDH, PHGR1, PHIP, PHKA2, PHKB, PHKG1, PHKG2, PHLDA1, PHLDA2, PHLDA3, PHLDB1, PHLDB2, PHLPP1, PHLPP2, PHOSPHO1, PHOSPHO2, PHPT1, PHRF1, PHTF1, PHTF2, PHYH, PHYHIP,
PHYKPL, PI16, PI3, PI4K2A, PI4K2B, PI4KA, PI4KB, PIAS1, PIAS2, PIAS3, PIAS4, PIBF1, PICALM, PICK1, PIDD1, PIERCE2, PIEZO1, PIEZO2, PIF1, PIGA, PIGBOS1, PIGC, PIGF, PIGG, PIGH,
PIGK, PIGL, PIGM, PIGN, PIGO, PIGP, PIGQ, PIGS, PIGT, PIGV, PIGW, PIGX, PIGY, PIGZ, PIH1D1, PIH1D2, PIK3AP1, PIK3C2A, PIK3C2B, PIK3C2G, PIK3CA, PIK3CB, PIK3IP1, PIK3R1, PIK3R2,
PIK3R3, PIK3R4, PIK3R5, PIKFYVE, PIM1, PIM2, PIM3, PIMREG, PIN1, PIN4, PINK1, PINLYP, PINX1, PIP, PIP4K2A, PIP4K2B, PIP4K2C, PIP4P1, PIP4P2, PIP5K1A, PIP5K1B, PIP5K1C, PIP5KL1, PIPOX, PIR,
PISD, PITHD1, PITPNA, PITPNC1, PITPNM1, PITPNM2, PITRM1, PITX1, PIWIL2, PIWIL3, PIWIL4, PJA1, PJA2, PJVK, PKD1L2, PKD2, PKDCC, PKHD1L1, PKIA, PKIB, PKIG, PKM, PKMYT1, PKN1, PKN2,
PKN3, PKNOX1, PKP1, PKP2, PKP3, PKP4, PLA2G12A, PLA2G15, PLA2G2C, PLA2G2E, PLA2G2F, PLA2G4A, PLA2G4B, PLA2G4C, PLA2G4D, PLA2G6, PLA2G7, PLAA, PLAAT1, PLAAT2, PLAAT5, PLAC8, PLAC9, PLAG1, PLAGL1,
PLAGL2, PLAT, PLAU, PLAUR, PLBD1, PLBD2, PLCB1, PLCB3, PLCB4, PLCD1, PLCD3, PLCD4, PLCG1, PLCG2, PLCH1, PLCL1, PLCL2, PLCXD1, PLCXD2, PLD1, PLD2, PLD3, PLD6, PLEC, PLEK,
PLEK2, PLEKHA1, PLEKHA2, PLEKHA3, PLEKHA5, PLEKHA6, PLEKHA7, PLEKHA8, PLEKHB2, PLEKHD1, PLEKHF2, PLEKHG1, PLEKHG2, PLEKHG3, PLEKHG4, PLEKHG4B, PLEKHG5, PLEKHG6, PLEKHH1, PLEKHH2, PLEKHH3, PLEKHJ1, PLEKHM1, PLEKHM2, PLEKHM3,
PLEKHN1, PLEKHO1, PLEKHO2, PLEKHS1, PLG, PLGRKT, PLIN1, PLIN3, PLIN5, PLK1, PLK2, PLK3, PLK4, PLLP, PLOD2, PLP2, PLPBP, PLPP1, PLPP2, PLPP3, PLPP4, PLPP5, PLPP6, PLPPR4, PLRG1,
PLS1, PLS3, PLSCR1, PLSCR3, PLSCR4, PLTP, PLXDC1, PLXNA1, PLXNA2, PLXNA3, PLXNA4, PLXNB1, PLXNB2, PLXNB3, PLXND1, PM20D1, PM20D2, PMAIP1, PMEL, PMEPA1, PMF1, PMFBP1, PML, PMM1, PMM2,
PMPCA, PMPCB, PMS1, PMS2, PMVK, PNISR, PNKD, PNKP, PNLIPRP1, PNLIPRP2, PNMA1, PNN, PNO1, PNP, PNPLA1, PNPLA3, PNPLA4, PNPLA6, PNPLA7, PNPLA8, PNPO, PNPT1, PNRC1, PNRC2, POC1A,
POC1B, POC1B-GALNT4, POC5, PODXL, POFUT1, POFUT2, POFUT3, POFUT4, POGK, POGLUT1, POGLUT2, POGLUT3, POGZ, POLA1, POLA2, POLB, POLD1, POLD2, POLD3, POLD4, POLDIP2, POLDIP3, POLE, POLE2, POLE3,
POLE4, POLG, POLG2, POLH, POLI, POLK, POLL, POLM, POLN, POLQ, POLR1A, POLR1B, POLR1C, POLR1D, POLR1E, POLR1F, POLR1G, POLR1H, POLR2A, POLR2B, POLR2D, POLR2E, POLR2G, POLR2H, POLR2I,
POLR2K, POLR2L, POLR2M, POLR3A, POLR3B, POLR3C, POLR3D, POLR3E, POLR3F, POLR3G, POLR3GL, POLR3H, POLRMT, POM121, POM121C, POM121L2, POMGNT1, POMGNT2, POMK, POMT1, POMT2, PON1, PON2, PON3, POP1,
POP4, POP5, POP7, POPDC3, POR, POT1, POU2AF1, POU2AF3, POU2F1, POU2F2, POU2F3, POU3F2, POU3F3, POU4F1, POU4F3, POU5F1B, POU6F1, POU6F2, PPA1, PPA2, PPAN, PPARA, PPARD, PPARG, PPARGC1A,
PPARGC1B, PPAT, PPBP, PPCDC, PPCS, PPDPF, PPEF1, PPFIA1, PPFIA2, PPFIA3, PPFIA4, PPFIBP2, PPHLN1, PPIA, PPIB, PPIC, PPID, PPIE, PPIF, PPIG, PPIH, PPIL1, PPIL3, PPIL4, PPIL6,
PPIP5K2, PPM1A, PPM1B, PPM1D, PPM1E, PPM1F, PPM1G, PPM1H, PPM1J, PPM1K, PPM1L, PPM1M, PPM1N, PPME1, PPOX, PPP1CA, PPP1CB, PPP1CC, PPP1R10, PPP1R11, PPP1R12A, PPP1R12B, PPP1R12C, PPP1R13B, PPP1R13L,
PPP1R14B, PPP1R14C, PPP1R15A, PPP1R15B, PPP1R16A, PPP1R16B, PPP1R1B, PPP1R1C, PPP1R2, PPP1R26, PPP1R35, PPP1R37, PPP1R3B, PPP1R3C, PPP1R3D, PPP1R3E, PPP1R3F, PPP1R3G, PPP1R42, PPP1R7, PPP1R8, PPP1R9A, PPP1R9B, PPP2CA, PPP2CB,
PPP2R1A, PPP2R1B, PPP2R2A, PPP2R2C, PPP2R2D, PPP2R3A, PPP2R3B, PPP2R3C, PPP2R5A, PPP2R5B, PPP2R5C, PPP2R5D, PPP2R5E, PPP3CA, PPP3CB, PPP3CC, PPP3R1, PPP4C, PPP4R1, PPP4R2, PPP4R3A, PPP4R3B, PPP4R4, PPP5C, PPP5D1P,
PPP6C, PPP6R1, PPP6R3, PPRC1, PPT1, PPT2, PPTC7, PPWD1, PQBP1, PRAC1, PRADC1, PRAF2, PRAG1, PRC1, PRCC, PRCD, PRCP, PRDM1, PRDM10, PRDM13, PRDM14, PRDM15, PRDM16, PRDM2, PRDM4,
PRDM5, PRDM7, PRDM8, PRDX1, PRDX2, PRDX3, PRDX4, PRDX5, PRDX6, PREB, PRELID1, PRELID2, PRELID3A, PRELID3B, PREP, PREPL, PREX1, PRH1, PRICKLE1, PRICKLE3, PRICKLE4, PRIM1, PRIM2, PRIMA1, PRIMPOL,
PRKAA1, PRKAA2, PRKAB1, PRKAB2, PRKACA, PRKACB, PRKAG2, PRKAR1A, PRKAR1B, PRKAR2A, PRKAR2B, PRKCA, PRKCB, PRKCD, PRKCE, PRKCG, PRKCH, PRKCI, PRKCQ, PRKCSH, PRKCZ, PRKD2, PRKD3, PRKDC, PRKG1,
PRKG2, PRKN, PRKRA, PRKRIP1, PRLHR, PRLR, PRM2, PRM3, PRMT1, PRMT2, PRMT3, PRMT5, PRMT6, PRMT7, PRMT9, PRNP, PRNT, PROC, PROCA1, PROCR, PRODH2, PROKR1, PROM1, PROM2, PRORP,
PROS1, PROSER1, PROSER2, PROSER3, PROX1, PROZ, PRP4K, PRPF18, PRPF19, PRPF3, PRPF31, PRPF38A, PRPF38B, PRPF4, PRPF40A, PRPF40B, PRPF6, PRPF8, PRPS1, PRPS2, PRPSAP1, PRPSAP2, PRR11, PRR12, PRR13,
PRR14, PRR14L, PRR15, PRR15L, PRR16, PRR18, PRR3, PRR35, PRR36, PRR4, PRR5, PRR5-ARHGAP8, PRR5L, PRR7, PRRC1, PRRC2A, PRRC2B, PRRC2C, PRRG2, PRRG4, PRRT1, PRRT1B, PRRT2, PRRT4, PRRX1,
PRRX2, PRSS12, PRSS16, PRSS2, PRSS22, PRSS23, PRSS27, PRSS35, PRSS36, PRSS41, PRSS48, PRSS51, PRSS8, PRTG, PRUNE1, PRUNE2, PRXL2B, PRXL2C, PSAP, PSAT1, PSCA, PSD, PSD3, PSD4, PSEN1,
PSEN2, PSENEN, PSG5, PSIP1, PSKH1, PSKH2, PSMA1, PSMA2, PSMA3, PSMA4, PSMA5, PSMA6, PSMA7, PSMB1, PSMB10, PSMB3, PSMB4, PSMB5, PSMB6, PSMB7, PSMB8, PSMB9, PSMC1, PSMC2, PSMC3,
PSMC3IP, PSMC4, PSMC5, PSMC6, PSMD1, PSMD10, PSMD11, PSMD12, PSMD13, PSMD14, PSMD2, PSMD3, PSMD4, PSMD5, PSMD6, PSMD7, PSMD8, PSMD9, PSME1, PSME2, PSME3, PSME3IP1, PSME4, PSMF1, PSMG1,
PSMG2, PSORS1C1, PSPC1, PSPH, PSRC1, PSTK, PSTPIP2, PTAFR, PTAR1, PTBP1, PTBP2, PTBP3, PTCD1, PTCD2, PTCD3, PTCH1, PTDSS1, PTDSS2, PTEN, PTER, PTGER1, PTGER2, PTGER4, PTGES, PTGES2,
PTGES3, PTGES3L, PTGFRN, PTGIS, PTGR1, PTGR2, PTGR3, PTGS2, PTH1R, PTK2, PTK2B, PTK6, PTMA, PTMS, PTOV1, PTP4A1, PTP4A2, PTP4A3, PTPA, PTPDC1, PTPMT1, PTPN1, PTPN12, PTPN13, PTPN14,
PTPN18, PTPN21, PTPN22, PTPN23, PTPN3, PTPN4, PTPN6, PTPN7, PTPN9, PTPRB, PTPRE, PTPRF, PTPRG, PTPRH, PTPRJ, PTPRK, PTPRM, PTPRN, PTPRO, PTPRQ, PTPRR, PTPRS, PTPRU, PTRH1, PTRH2,
PTRHD1, PTS, PTTG1, PTTG1IP, PTX3, PUDP, PUF60, PUM1, PUM2, PUM3, PURA, PURB, PURG, PUS1, PUS10, PUS3, PUS7, PUS7L, PUSL1, PVR, PVRIG, PWP1, PWWP2A, PWWP2B, PWWP3A,
PXDC1, PXDN, PXDNL, PXK, PXMP2, PXMP4, PXN, PXT1, PYCARD, PYCR2, PYCR3, PYGB, PYGL, PYGO1, PYGO2, PYM1, PYROXD1, PYROXD2, PYURF, PYY, QDPR, QKI, QPCT, QPCTL, QRICH1,
QRSL1, QSER1, QSOX1, QSOX2, QTGAL, QTMAN, QTRT1, QTRT2, R3HCC1L, R3HDM1, R3HDM2, RAB10, RAB11A, RAB11B, RAB11FIP1, RAB11FIP2, RAB11FIP3, RAB12, RAB13, RAB14, RAB18, RAB19, RAB1A, RAB1B, RAB20,
RAB21, RAB22A, RAB23, RAB24, RAB26, RAB27A, RAB28, RAB29, RAB2A, RAB2B, RAB30, RAB31, RAB32, RAB33A, RAB33B, RAB34, RAB35, RAB36, RAB37, RAB39A, RAB3A, RAB3B, RAB3D, RAB3GAP2, RAB3IP,
RAB40B, RAB40C, RAB43, RAB4A, RAB4B, RAB5A, RAB5B, RAB5C, RAB5IF, RAB6A, RAB6B, RAB7A, RAB7B, RAB8A, RAB8B, RABAC1, RABEP1, RABEP2, RABEPK, RABGAP1, RABGAP1L, RABGEF1, RABGGTA, RABGGTB, RABIF,
RABL3, RABL6, RAC1, RAC3, RACGAP1, RACK1, RAD1, RAD17, RAD18, RAD21, RAD21L1, RAD23A, RAD23B, RAD50, RAD51, RAD51AP1, RAD51B, RAD51C, RAD52, RAD54B, RAD54L, RAD9A, RAD9B, RADIL, RADX,
RAE1, RAET1E, RAET1G, RAET1L, RAF1, RAG1, RAI1, RAI14, RALA, RALB, RALBP1, RALGAPA1, RALGAPA2, RALGAPB, RALGDS, RALGPS1, RALGPS2, RALY, RAMAC, RAMP1, RAN, RANBP1, RANBP10, RANBP2, RANBP3,
RANBP6, RANBP9, RANGAP1, RANGRF, RAP1A, RAP1B, RAP1GAP, RAP1GAP2, RAP1GDS1, RAP2A, RAP2B, RAP2C, RAPGEF1, RAPGEF2, RAPGEF3, RAPGEF5, RAPGEF6, RAPH1, RARA, RARB, RARG, RARRES1, RARS1, RARS2, RASA1,
RASA2, RASA3, RASAL1, RASAL2, RASAL3, RASD1, RASD2, RASGEF1B, RASGEF1C, RASGRP1, RASGRP3, RASGRP4, RASIP1, RASSF1, RASSF4, RASSF5, RASSF6, RASSF8, RASSF9, RAVER1, RAVER2, RB1, RBBP4, RBBP5, RBBP6,
RBBP7, RBBP8, RBBP8NL, RBBP9, RBCK1, RBFA, RBFOX1, RBFOX2, RBFOX3, RBIS, RBKS, RBL1, RBL2, RBM10, RBM11, RBM12, RBM12B, RBM14, RBM15, RBM15B, RBM17, RBM18, RBM19, RBM20, RBM22,
RBM23, RBM24, RBM25, RBM26, RBM27, RBM28, RBM3, RBM33, RBM34, RBM38, RBM39, RBM4, RBM41, RBM42, RBM43, RBM45, RBM47, RBM48, RBM4B, RBM5, RBM6, RBM7, RBM8A, RBMS1, RBMS2,
RBMX, RBMXL1, RBP1, RBP5, RBPJ, RBPMS, RBPMS2, RBSN, RBX1, RC3H1, RC3H2, RCAN1, RCAN2, RCAN3, RCBTB2, RCC1, RCC2, RCCD1, RCE1, RCHY1, RCL1, RCN1, RCN2, RCOR1, RCOR2,
RCOR3, RD3, RDH10, RDH11, RDH12, RDH13, RDH14, RDH5, RDM1, RDX, REC8, RECQL, RECQL4, RECQL5, REEP1, REEP2, REEP3, REEP4, REEP6, REL, RELA, RELB, RELCH, RELL1, RELL2,
RELT, RENBP, REPIN1, REPS1, RER1, RERE, RESF1, REST, RETNLB, RETREG1, RETREG3, RETSAT, REV1, REV3L, REXO1, REXO2, REXO4, REXO5, RFC1, RFC2, RFC3, RFC5, RFESD, RFFL, RFK,
RFLNA, RFNG, RFPL2, RFT1, RFTN1, RFWD3, RFX1, RFX2, RFX3, RFX4, RFX5, RFX6, RFX7, RFX8, RFXANK, RFXAP, RGCC, RGL1, RGL2, RGMA, RGMB, RGP1, RGS1, RGS10, RGS12,
RGS14, RGS16, RGS18, RGS19, RGS2, RGS20, RGS21, RGS3, RGS4, RGS5, RGS6, RGS7, RGS7BP, RGS9, RGS9BP, RHBDD1, RHBDD2, RHBDD3, RHBDF1, RHBDL3, RHBG, RHCE, RHCG, RHEB, RHEBL1,
RHEX, RHOB, RHOBTB1, RHOBTB2, RHOBTB3, RHOC, RHOD, RHOF, RHOG, RHOH, RHOQ, RHOT1, RHOT2, RHOU, RHOV, RHPN1, RHPN2, RIBC1, RIBC2, RIC1, RIC8A, RIC8B, RICTOR, RIDA, RIF1,
RIGI, RIIAD1, RILPL1, RIMBP2, RIMKLA, RIMKLB, RIMOC1, RIMS1, RIMS2, RIN1, RIN2, RIN3, RING1, RINT1, RIOK1, RIOK2, RIOX1, RIOX2, RIPK1, RIPK2, RIPK4, RIPOR2, RIPPLY1, RIT1, RITA1,
RLBP1, RLF, RLIG1, RLIM, RMC1, RMDN1, RMDN2, RMDN3, RMI1, RMND1, RMND5A, RMND5B, RMP64, RNASE11, RNASE2, RNASE4, RNASE6, RNASEH1, RNASEH2A, RNASEH2B, RNASEH2C, RNASEK, RNASEK-C17orf49, RNASEL, RNASET2,
RND1, RND2, RNF10, RNF103, RNF11, RNF111, RNF112, RNF113A, RNF114, RNF115, RNF121, RNF122, RNF123, RNF125, RNF126, RNF128, RNF13, RNF130, RNF135, RNF138, RNF139, RNF14, RNF141, RNF144A, RNF144B,
RNF145, RNF146, RNF149, RNF151, RNF152, RNF157, RNF166, RNF167, RNF168, RNF169, RNF170, RNF180, RNF181, RNF182, RNF185, RNF186, RNF187, RNF19A, RNF19B, RNF2, RNF20, RNF207, RNF208, RNF213, RNF214,
RNF215, RNF216, RNF217, RNF220, RNF223, RNF224, RNF225, RNF227, RNF24, RNF25, RNF26, RNF31, RNF34, RNF38, RNF39, RNF40, RNF41, RNF43, RNF44, RNF5, RNF6, RNF7, RNF8, RNFT1, RNFT2,
RNGTT, RNH1, RNMT, RNPC3, RNPEP, RNPEPL1, RNPS1, RO60, ROBO1, ROBO4, ROCK1, ROCK2, ROGDI, ROM1, ROMO1, ROPN1B, ROR1, ROR2, RORA, RORC, RP1, RP2, RP9, RPA1, RPA2,
RPA3, RPAIN, RPAP1, RPAP2, RPAP3, RPE, RPF1, RPF2, RPGR, RPGRIP1, RPGRIP1L, RPH3A, RPH3AL, RPIA, RPL10, RPL10A, RPL11, RPL12, RPL13, RPL13A, RPL14, RPL15, RPL17, RPL17-C18orf32, RPL18,
RPL18A, RPL19, RPL21, RPL22, RPL22L1, RPL23, RPL23A, RPL24, RPL26, RPL26L1, RPL27, RPL27A, RPL28, RPL29, RPL3, RPL30, RPL31, RPL32, RPL34, RPL35, RPL35A, RPL36, RPL36A, RPL36A-HNRNPH2, RPL36AL,
RPL37, RPL37A, RPL38, RPL39, RPL3L, RPL4, RPL41, RPL5, RPL6, RPL7, RPL7A, RPL7L1, RPL8, RPL9, RPLP0, RPLP1, RPLP2, RPN1, RPN2, RPP14, RPP21, RPP25, RPP25L, RPP30, RPP38,
RPP40, RPRD1A, RPRD1B, RPRD2, RPRM, RPS10, RPS10-NUDT3, RPS11, RPS12, RPS13, RPS14, RPS15, RPS15A, RPS16, RPS17, RPS18, RPS19, RPS19BP1, RPS2, RPS20, RPS21, RPS23, RPS24, RPS25, RPS26,
RPS27, RPS27A, RPS28, RPS29, RPS3, RPS3A, RPS4X, RPS5, RPS6, RPS6KA1, RPS6KA2, RPS6KA3, RPS6KA4, RPS6KA5, RPS6KB1, RPS6KB2, RPS6KC1, RPS6KL1, RPS7, RPS8, RPS9, RPSA, RPTOR, RPUSD1, RPUSD2,
RPUSD4, RRAGA, RRAGB, RRAGC, RRAGD, RRAS, RRAS2, RRBP1, RREB1, RRM1, RRM2, RRM2B, RRN3, RRP1, RRP12, RRP15, RRP1B, RRP36, RRP7A, RRP8, RRP9, RRS1, RSAD1, RSAD2, RSBN1,
RSBN1L, RSF1, RSKR, RSL1D1, RSL24D1, RSPH1, RSPH14, RSPH3, RSPH4A, RSPH6A, RSPO2, RSPRY1, RSRC1, RSRC2, RSRP1, RSU1, RTBDN, RTCA, RTCB, RTEL1, RTEL1-TNFRSF6B, RTF1, RTF2, RTKN, RTKN2,
RTL10, RTL5, RTL6, RTL8A, RTL8B, RTL8C, RTL9, RTN2, RTN3, RTN4, RTN4IP1, RTN4RL1, RTN4RL2, RTP2, RTP3, RTRAF, RTTN, RUBCN, RUFY1, RUFY2, RUFY3, RUMY1, RUNDC1, RUNDC3A, RUNX1,
RUNX3, RUSC1, RUSC2, RUSF1, RUVBL1, RUVBL2, RWDD1, RWDD2A, RWDD2B, RWDD3, RXFP3, RXFP4, RXRB, RYBP, RYK, RYR2, RYR3, S100A1, S100A10, S100A11, S100A12, S100A13, S100A16, S100A2, S100A3,
S100A4, S100A5, S100A6, S100A8, S100A9, S100Z, S1PR2, SAAL1, SAC3D1, SACK1A, SACK1B, SACK1D, SACK1E, SACK1F, SACK1G, SACK1H, SACM1L, SAE1, SAFB, SAFB2, SALL2, SALL3, SALL4, SAMD10, SAMD11,
SAMD12, SAMD13, SAMD15, SAMD3, SAMD4A, SAMD4B, SAMD5, SAMD9, SAMD9L, SAMHD1, SAMM50, SAMSN1, SAMTOR, SANBR, SAP130, SAP18, SAP30, SAP30BP, SAP30L, SAPCD2, SAR1A, SARAF, SARM1, SARNP, SARS1,
SARS2, SART1, SART3, SASH1, SASS6, SAT1, SAT2, SATB1, SATB2, SATL1, SAV1, SAXO1, SAXO2, SAXO5, SAXO6, SAYSD1, SBDS, SBF1, SBF2, SBK1, SBK3, SBNO1, SBNO2, SC5D, SCAF1,
SCAF11, SCAF4, SCAF8, SCAI, SCAMP1, SCAMP2, SCAMP3, SCAMP4, SCAMP5, SCAND1, SCAND3, SCAP, SCAPER, SCARA3, SCARB1, SCARB2, SCCPDH, SCD, SCD5, SCFD1, SCFD2, SCG2, SCG3, SCGB1D2, SCGB2A1,
SCGB2A2, SCGB2B2, SCGB3A2, SCHIP1, SCLT1, SCLY, SCMH1, SCML1, SCML2, SCN1B, SCN2A, SCN2B, SCN3A, SCN4A, SCN4B, SCN5A, SCN8A, SCN9A, SCNM1, SCNN1A, SCNN1G, SCO1, SCO2, SCOC, SCP2,
SCPEP1, SCRIB, SCRN2, SCRN3, SCRT1, SCT, SCUBE1, SCUBE2, SCUBE3, SCX, SCYGR2, SCYL1, SCYL2, SCYL3, SDAD1, SDC1, SDC3, SDC4, SDCBP, SDCBP2, SDCCAG8, SDE2, SDF2, SDF2L1, SDF4,
SDHA, SDHAF1, SDHAF2, SDHAF3, SDHAF4, SDHB, SDHC, SDHD, SDK1, SDK2, SDR16C5, SDR39U1, SDR42E1, SDSL, SEC11A, SEC13, SEC14L1, SEC14L2, SEC14L4, SEC14L5, SEC16A, SEC16B, SEC22A, SEC22B, SEC22C,
SEC23A, SEC23B, SEC23IP, SEC24A, SEC24B, SEC24C, SEC24D, SEC31A, SEC61A1, SEC61B, SEC61G, SEC62, SEC63, SECISBP2, SECISBP2L, SECTM1, SEH1L, SEL1L, SEL1L3, SELE, SELENBP1, SELENOF, SELENOH, SELENOI, SELENOK,
SELENOO, SELENOP, SELENOS, SELENOT, SELENOW, SELL, SEM1, SEMA3A, SEMA3B, SEMA3C, SEMA3D, SEMA3E, SEMA3F, SEMA3G, SEMA4A, SEMA4B, SEMA4C, SEMA4D, SEMA4F, SEMA4G, SEMA5A, SEMA5B, SEMA6A, SEMA6B, SEMA6C,
SEMA7A, SENP1, SENP2, SENP3, SENP3-EIF4A1, SENP5, SENP6, SENP7, SENP8, SEPHS1, SEPHS2, SEPSECS, SEPTIN1, SEPTIN10, SEPTIN11, SEPTIN2, SEPTIN3, SEPTIN6, SEPTIN7, SEPTIN8, SEPTIN9, SERAC1, SERBP1, SERF2, SERGEF,
SERINC1, SERINC2, SERINC3, SERINC4, SERINC5, SERP1, SERPINA1, SERPINA3, SERPINA7, SERPINB1, SERPINB2, SERPINB5, SERPINB8, SERPINB9, SERPINE1, SERPINE2, SERPING1, SERPINH1, SERPINI1, SERPINI2, SERTAD1, SERTAD2, SERTAD3, SERTAD4, SESN1,
SESN2, SESN3, SESTD1, SET, SETD1A, SETD1B, SETD2, SETD3, SETD4, SETD5, SETD6, SETD7, SETD9, SETDB1, SETDB2, SETMAR, SETX, SEZ6, SEZ6L2, SF1, SF3A1, SF3A2, SF3A3, SF3B1, SF3B2,
SF3B3, SF3B5, SF3B6, SFI1, SFMBT1, SFN, SFPQ, SFR1, SFRP4, SFSWAP, SFT2D1, SFT2D2, SFT2D3, SFTA2, SFTA3, SFTPA1, SFTPA2, SFXN1, SFXN2, SFXN3, SFXN4, SGCE, SGCZ, SGF29, SGIP1,
SGK1, SGK3, SGMS1, SGMS2, SGO1, SGO2, SGPL1, SGPP1, SGSH, SGSM1, SGSM2, SGSM3, SGTA, SGTB, SH2B1, SH2B3, SH2D2A, SH2D3A, SH2D3C, SH2D4A, SH2D4B, SH2D5, SH2D6, SH2D7, SH3BGR,
SH3BGRL, SH3BGRL2, SH3BGRL3, SH3BP2, SH3BP4, SH3BP5L, SH3D19, SH3GL1, SH3GL2, SH3GL3, SH3GLB1, SH3GLB2, SH3KBP1, SH3PXD2B, SH3RF1, SH3RF2, SH3TC2, SH3YL1, SHANK2, SHARPIN, SHB, SHBG, SHC1, SHC2, SHC3,
SHC4, SHCBP1, SHE, SHF, SHFL, SHH, SHISA3, SHISA4, SHISA5, SHISA8, SHISA9, SHISAL2B, SHKBP1, SHLD1, SHLD2, SHLD3, SHMT1, SHMT2, SHOC2, SHOX, SHOX2, SHPK, SHPRH, SHQ1, SHROOM1,
SHROOM3, SHTN1, SIAE, SIAH1, SIAH2, SIDT1, SIDT2, SIGIRR, SIGLECL1, SIGMAR1, SIK2, SIK3, SIKE1, SIL1, SIM1, SIM2, SIN3A, SIN3B, SINHCAF, SIPA1, SIPA1L1, SIPA1L3, SIRAL1, SIRAL2, SIRT1,
SIRT2, SIRT3, SIRT4, SIRT5, SIRT6, SIRT7, SIT1, SIVA1, SIX1, SIX2, SIX4, SIX5, SKA1, SKA2, SKA3, SKAP1, SKAP2, SKI, SKIC2, SKIC3, SKIC8, SKIDA1, SKIL, SKP1, SKP2,
SLA, SLA2, SLAIN1, SLAIN2, SLBP, SLC10A3, SLC10A4, SLC10A5, SLC10A7, SLC11A2, SLC12A1, SLC12A2, SLC12A5, SLC12A6, SLC12A7, SLC12A8, SLC12A9, SLC13A4, SLC14A1, SLC14A2, SLC15A4, SLC16A1, SLC16A10, SLC16A11, SLC16A13

Transcription factor: TCF7L2 (transcription factor 7 like 2)
